GO term: DUBm complex
Species: Saccharomyces cerevisiae S288C
Database: Gene Ontology annotations
Description: A protein complex that forms part of SAGA-type complexes SAGA and SLIK, and mediates deubiquitination of histone H2B. In S. cerevisiae, the DUBm consists of the proteins Ubp8p, Sgf11p, Sus1p, and Sgf73p.
Identifier: GO:0071819
Synonyms: deubiquitinating module; deubiquitination module
Parent terms: is a nuclear protein-containing complex
Aspect: cellular component
Evidence codes: IBA biological aspect of ancestor; IDA direct assay; IEA electronic annotation

Genes annotated directly (4):
- SGF11 (SAGA histone acetyltransferase complex subunit SGF11): part of, IDA PMID:20395473; IEA
- SGF73 (deubiquitination module subunit SGF73): part of, IDA PMID:20395473
- SUS1 (Sus1p): part of, IDA PMID:20395473; IBA; IEA
- UBP8 (ubiquitin-specific protease UBP8): part of, IDA PMID:20395473
